regulation of regulated secretory pathway (GO:1903305)
Mus musculus, miEAA, GO Annotations indirect mature

microRNAs (8):
mmu-miR-17-5p mmu-miR-19b-3p mmu-miR-24-3p mmu-miR-301b-3p mmu-miR-324-3p mmu-miR-34a-5p mmu-miR-34b-5p mmu-miR-7b-5p
